# esophageal neoplasm

Organism: Homo sapiens
Source: Harmonizome dataset GWASdb SNP-Phenotype Associations
Set type: phenotype
Association: gene-phenotype associations by manual GWAS curation
Measurement: genetic association by data aggregation from genome-wide association and other genetic association studies

A tumor (abnormal growth of tissue) of the esophagus. (Human Phenotype Ontology, HP_0100751)

Genes (125):
- ALDH2 (aldehyde dehydrogenase 2 family member)
- PLCE1 (phospholipase C epsilon 1)
- ADH1B (alcohol dehydrogenase 1B (class I), beta polypeptide)
- HECTD4 (HECT domain E3 ubiquitin protein ligase 4)
- CHEK2 (checkpoint kinase 2)
- RUNX1 (RUNX family transcription factor 1)
- ACAD10 (acyl-CoA dehydrogenase family member 10)
- BARX1 (BARX homeobox 1)
- HEATR3 (HEAT repeat containing 3)
- SLC52A3 (solute carrier family 52 member 3)
- PDE4D (phosphodiesterase 4D)
- CRTC1 (CREB regulated transcription coactivator 1)
- PTPDC1 (protein tyrosine phosphatase domain containing 1)
- SPARCL1 (SPARC like 1)
- HECW1 (HECT, C2 and WW domain containing E3 ubiquitin protein ligase 1)
- KHDRBS2 (KH RNA binding domain containing, signal transduction associated 2)
- PLOD3 (procollagen-lysine,2-oxoglutarate 5-dioxygenase 3)
- XBP1 (X-box binding protein 1)
- CHRM2 (cholinergic receptor muscarinic 2)
- ADARB2 (adenosine deaminase RNA specific B2 (inactive))
- ADH4 (alcohol dehydrogenase 4 (class II), pi polypeptide)
- ST6GAL1 (ST6 beta-galactoside alpha-2,6-sialyltransferase 1)
- FCRL6 (Fc receptor like 6)
- TRAFD1 (TRAF-type zinc finger domain containing 1)
- BRAP (BRCA1 associated protein)
- CCDC63 (coiled-coil domain containing 63)
- SMG6 (SMG6 nonsense mediated mRNA decay factor)
- PTPN2 (protein tyrosine phosphatase non-receptor type 2)
- SLC22A17 (solute carrier family 22 member 17)
- FLJ45872
- AOX1 (aldehyde oxidase 1)
- ITPR2 (inositol 1,4,5-trisphosphate receptor type 2)
- PES1 (pescadillo ribosomal biogenesis factor 1)
- SYK (spleen associated tyrosine kinase)
- NANP (N-acetylneuraminic acid phosphatase)
- KCNQ2 (potassium voltage-gated channel subfamily Q member 2)
- CSNK1A1 (casein kinase 1 alpha 1)
- SLC2A9 (solute carrier family 2 member 9)
- HSP90AA6P (heat shock protein 90 alpha family class A member 6, pseudogene)
- NOC3L (NOC3 like DNA replication regulator)
- SLC39A6 (solute carrier family 39 member 6)
- SEMA5B (semaphorin 5B)
- OCA2 (OCA2 melanosomal transmembrane protein)
- TMC1 (transmembrane channel like 1)
- MTAP (methylthioadenosine phosphorylase)
- PEBP4 (phosphatidylethanolamine binding protein 4)
- CDH17 (cadherin 17)
- FKBP1A (FKBP prolyl isomerase 1A)
- MCC (MCC regulator of Wnt signaling pathway)
- KANK1 (KN motif and ankyrin repeat domains 1)
- CLN3 (CLN3 lysosomal/endosomal transmembrane protein, battenin)
- WWOX (WW domain containing oxidoreductase)
- SREBF2 (sterol regulatory element binding transcription factor 2)
- DGKH (diacylglycerol kinase eta)
- TFDP1 (transcription factor Dp-1)
- IKZF3 (IKAROS family zinc finger 3)
- MUC1 (mucin 1, cell surface associated)
- ALDH1A2 (aldehyde dehydrogenase 1 family member A2)
- TSPAN11 (tetraspanin 11)
- ZFAND5 (zinc finger AN1-type containing 5)
- SGF29 (SAGA complex associated factor 29)
- TEX41 (testis expressed 41)
- FAM167A (family with sequence similarity 167 member A)
- ST6GAL2 (ST6 beta-galactoside alpha-2,6-sialyltransferase 2)
- CUBN (cubilin)
- IL18R1 (interleukin 18 receptor 1)
- JAZF1 (JAZF zinc finger 1)
- AMPH (amphiphysin)
- TBL2 (transducin beta like 2)
- TRPC4 (transient receptor potential cation channel subfamily C member 4)
- ABCC8 (ATP binding cassette subfamily C member 8)
- AGBL4 (AGBL carboxypeptidase 4)
- DIP2B (DIP2 acetate--CoA ligase B (putative))
- SULT1A1 (sulfotransferase family 1A member 1)
- PTPRM (protein tyrosine phosphatase receptor type M)
- ADH1C (alcohol dehydrogenase 1C (class I), gamma polypeptide)
- ATF1 (activating transcription factor 1)
- POSTN (periostin)
- USP18 (ubiquitin specific peptidase 18)
- DOCK9 (dedicator of cytokinesis 9)
- JAZF1-AS1 (JAZF1 antisense RNA 1)
- AXDND1 (axonemal dynein light chain domain containing 1)
- HLA-DPA1 (major histocompatibility complex, class II, DP alpha 1)
- ATXN2L (ataxin 2 like)
- SPNS1 (SPNS lysolipid transporter 1, lysophospholipid)
- LGR4 (leucine rich repeat containing G protein-coupled receptor 4)
- LOC646762
- CADM2 (cell adhesion molecule 2)
- ADH1A (alcohol dehydrogenase 1A (class I), alpha polypeptide)
- THOC5 (THO complex subunit 5)
- CLYBL (citramalyl-CoA lyase)
- HLA-DQA1 (major histocompatibility complex, class II, DQ alpha 1)
- IL1RAP (interleukin 1 receptor accessory protein)
- BCAT1 (branched chain amino acid transaminase 1)
- ARHGEF10L (Rho guanine nucleotide exchange factor 10 like)
- HCG18 (HLA complex group 18)
- DOCK2 (dedicator of cytokinesis 2)
- ABHD6 (abhydrolase domain containing 6, acylglycerol lipase)
- ECPAS (Ecm29 proteasome adaptor and scaffold)
- GRID1 (glutamate ionotropic receptor delta type subunit 1)
- AGBL1 (AGBL carboxypeptidase 1)
- OSMR (oncostatin M receptor)
- GNAI2 (G protein subunit alpha i2)
- BPTF (bromodomain PHD finger transcription factor)
- FRMD3 (FERM domain containing 3)
- ADH6 (alcohol dehydrogenase 6 (class V))
- CCDC117 (coiled-coil domain containing 117)
- ESRRG (estrogen related receptor gamma)
- TSC22D2 (TSC22 domain family member 2)
- BDNF-AS (BDNF antisense RNA)
- FADS1 (fatty acid desaturase 1)
- PCDH7 (protocadherin 7)
- MTMR3 (myotubularin related protein 3)
- ERC2 (ELKS/RAB6-interacting/CAST family member 2)
- MTHFR (methylenetetrahydrofolate reductase)
- MFHAS1 (multifunctional ROCO family signaling regulator 1)
- CNMD (chondromodulin)
- TMCC1 (transmembrane and coiled-coil domain family 1)
- EPHB1 (EPH receptor B1)
- OSBPL10 (oxysterol binding protein like 10)
- OTX2-AS1 (OTX2 antisense RNA 1)
- DSG3 (desmoglein 3)
- CAMTA1 (calmodulin binding transcription activator 1)
- ELP2 (elongator acetyltransferase complex subunit 2)
- MIR99AHG (mir-99a-let-7c cluster host gene)

Link: http://jjwanglab.org/gwasdb/gwasdb2/gwasdb2/go_trait/HP:0100751
